Organism: Homo sapiens
Source: Human Phenotype Ontology gene annotations

Genes with this phenotype in their diseases (16):
- PRPS1 (phosphoribosyl pyrophosphate synthetase 1): X-linked intellectual disability-limb spasticity-retinal dystrophy-arginine vasopressin deficiency (ORPHA:423479, frequent)
- VAC14 (VAC14 component of PIKFYVE complex): Yunis-Varon syndrome (ORPHA:3472, frequent)
- LMNA (lamin A/C): Hutchinson-Gilford progeria syndrome (ORPHA:740, very frequent)
- FIG4 (FIG4 phosphoinositide 5-phosphatase): Yunis-Varon syndrome (OMIM:216340); Yunis-Varon syndrome (ORPHA:3472, frequent)
- HYMAI (hydatidiform mole associated and imprinted): diabetes mellitus, transient neonatal, 1 (OMIM:601410)
- BSND (barttin CLCNK type accessory subunit beta): Bartter syndrome type 4 (ORPHA:89938, occasional)
- PEX7 (peroxisomal biogenesis factor 7): rhizomelic chondrodysplasia punctata type 1 (OMIM:215100)
- CLCNKA (chloride voltage-gated channel Ka): Bartter syndrome type 4 (ORPHA:89938, occasional)
- CPAP (centrosome assembly and centriole elongation protein): Seckel syndrome 4 (OMIM:613676, 1/2)
- ZMPSTE24 (zinc metallopeptidase STE24): Hutchinson-Gilford progeria syndrome (ORPHA:740, very frequent)
- PLAGL1 (PLAG1 like zinc finger 1): diabetes mellitus, transient neonatal, 1 (OMIM:601410)
- ZFP57 (ZFP57 zinc finger protein): diabetes mellitus, transient neonatal, 1 (OMIM:601410)
- RTTN (rotatin): Microcephalic cortical malformations-short stature due to RTTN deficiency (ORPHA:468631, frequent)
- ERCC6 (ERCC excision repair 6, chromatin remodeling factor): Cockayne syndrome type 2 (OMIM:133540)
- CLCNKB (chloride voltage-gated channel Kb): Bartter syndrome type 4 (ORPHA:89938, occasional)
- ASXL1 (ASXL transcriptional regulator 1): Bohring-Opitz syndrome (ORPHA:97297, frequent)

Phenotype: Severe failure to thrive
Identifier: HP:0001525
Synonyms: Marked failure to thrive; Severe faltering weight; Severe postnatal failure to thrive; Severe weight faltering
Parent terms: is a Failure to thrive
